# Malignant neoplasm of body of pancreas

Organism: Homo sapiens
Source: DisGeNET, all sources
Class: Neoplastic Process

Score 0.1 to 0.3 (11):
- APOE (apolipoprotein E)
- CCKAR (cholecystokinin A receptor)
- CCKBR (cholecystokinin B receptor)
- CDK4 (cyclin dependent kinase 4)
- E2F1 (E2F transcription factor 1)
- EZH2 (enhancer of zeste 2 polycomb repressive complex 2 subunit)
- FLT3LG (fms related receptor tyrosine kinase 3 ligand)
- MTOR (mechanistic target of rapamycin kinase)
- MET (MET proto-oncogene, receptor tyrosine kinase)
- RAD51 (RAD51 recombinase)
- TGFA (transforming growth factor alpha)

UMLS: C0153459
